Organism: Mus musculus
Source: Mouse Genome Informatics, Mammalian Phenotype annotations of single-gene genotypes

Genes whose perturbation gives this phenotype (6):
- Ackr4 (atypical chemokine receptor 4): Ackr4<tm1.1Rjbn>/Ackr4<tm1.1Rjbn> PMID:20562329
- Map4k3 (mitogen-activated protein kinase kinase kinase kinase 3): Map4k3<Gt(RRO270)Byg>/Map4k3<Gt(RRO270)Byg> PMID:21983831
- Mir155 (microRNA 155): Mir155<tm1.1Rsky>/Mir155<tm1.1Rsky> PMID:26163372
- Rorc (RAR-related orphan receptor gamma): Rorc<tm1Litt>/Rorc<tm1Litt> PMID:28846085; Rorc<tm1.1Zsun>/Rorc<tm1.1Zsun> PMID:28846085
- Slc1a5 (solute carrier family 1 (neutral amino acid transporter), member 5): Slc1a5<tm1Tac>/Slc1a5<tm1Tac> PMID:24792914
- Unc93b1 (unc-93 homolog B1, TLR signaling regulator): Unc93b1<tm1.1Kmiy>/Unc93b1<tm1.1Kmiy> PMID:21683627

Phenotype: abnormal T-helper 17 cell differentiation
atypical production of or inability to produce the CD4-positive, alpha-beta T cells with the phenotype RORgamma-t-positive that produces IL-17
Identifier: MP:0010221
Synonyms: abnormal helper T cell type 17 differentiation; abnormal Th17 cell differentiation; abnormal Th17 T cell differentiation; abnormal Th17 T lymphocyte differentiation; abnormal Th17 T-cell differentiation; abnormal Th17 T-lymphocyte differentiation
Parent terms: is a abnormal T cell differentiation; is a abnormal T-helper 17 cell morphology
